Gene list: SCN10A
Species: Homo sapiens
Database: Harmonizome dataset Pathway Commons Protein-Protein Interactions
Description: sodium channel, voltage gated, type X alpha subunit. The protein encoded by this gene is a tetrodotoxin-resistant voltage-gated sodium channel alpha subunit. The properties of the channel formed by the encoded transmembrane protein can be altered by interaction with different beta subunits. This protein may be involved in the onset of pain associated with peripheral neuropathy. Alternative splicing results in multiple transcript variants. [provided by RefSeq, Jun 2014] (NCBI Entrez Gene Database, 6336)
Link: http://www.ncbi.nlm.nih.gov/gene/6336
Set type: interacting protein
Association: protein-protein associations from low-throughput or high-throughput protein-protein interaction data
Measurement: association by data aggregation

Genes (2):
SCLT1, ACTB
